absent regulatory T cells
Mus musculus, Mouse Genome Informatics, Mammalian Phenotype annotations of single-gene genotypes

absence of the specialized subpopulation of T cells that act to suppress activation of the immune system and thus maintain immune system homeostasis and prevent pathological self-reactivity

Identifier: MP:0004975
Synonyms: absent suppressor T cells
Parent terms: is a decreased regulatory T cell number

Genes whose perturbation gives this phenotype (1):
- Foxp3 (forkhead box P3): Foxp3<tm1Tch>/Y PMID:16275384
